Gene set: intracellular organelle (part 4 of 4)
Species: Homo sapiens
Database: Harmonizome dataset LOCATE Predicted Protein Localization Annotations
Description: Organized structure of distinctive morphology and function, occurring within the cell. Includes the nucleus, mitochondria, plastids, vacuoles, vesicles, ribosomes and the cytoskeleton. Excludes the plasma membrane. (Gene Ontology, GO_0043229)
Link: http://locate.imb.uq.edu.au/searchpages/HumanGO:0043229.shtml
Set type: cellular component
Association: protein-cellular component associations by sequence similarity to localization sequences
Measurement: association by computational motif search

Genes, continued:
CPSF6, PRKAB1, BHLHE22, KAT8, ERBB2, PRICKLE3, C1RL-AS1, DNAJC15, NDUFA12, CCT3, LPCAT2, POLA1, CD68, NAT9, FAM90A24, C8orf44, DROSHA, PPFIA3, MRPL55, PTRHD1, PLEKHS1, CCDC190, CHP2, CNNM3, GATA6,
ATP5ME, PIK3AP1, DCLK1, NPNT, FBXL8, JARID2, FBXL7, MTF1, PTTG2, MSH6, PKIG, LINC02691, SPACA9, ADAD1, MINPP1, MDGA1, SFTPA1, KRTAP19-5, C7orf33, HNRNPA1, ELAVL4, PRR23C, PPP1R1B, MRPS28, WHRN,
PRSS8, CFAP144, PPP1R2B, RPS28P9, CRYGC, EGR2, FCF1, HNRNPM, CRACR2B, ANKRD26, EN1, CDC5L, LOC644504, CNN2, CTDSPL, RABGEF1, RPS28, LINC00310, PDE4C, MSS51, NOL4L, ARAF, MROH2B, ABHD11, BEST1,
FRA10AC1, LOC729545, KLF13, HMGN2P16, EIF4EBP3, CCSER2, P3H4, SMPDL3B, MAP3K6, GCC1, ATP5F1E, HNRNPA1P35, PCDH11Y, DCUN1D4, RLF, POLR2D, CROCCP2, TASOR, PRELID2, CATSPERE, C1GALT1, SPATA13, ARHGEF1, LIMD1-AS1, FLVCR1,
AKAP7, C18ORF21, HMGXB4, GPX3, NAP1L6P, ALG11, BZW1, MED9, ETFDH, C9ORF118, SAMD4A, NUP133, MYOG, GPD2, PPP3CA-DT, C14orf132, IQCK, CARD14, CDK2AP2, DPH2, MYL6B, RPS26P28, SLC25A1, RAB35, FUS,
GPR151, DIDO1, IZUMO4, SLC22A7, DEFB129, PPEF2, CYP2C9, SALL3, RNF187, DGCR6L, KCNE2, RABGGTB, HMGB1P26, GOLGA8J, PLN, ARID1B, POC5, GLB1L3, NDUFB11, NDP, FRYL, RTP1, H2BC12, PDS5B, COPZ2,
RAET1G, MTIF2, OR5E1P, PRX, C1DP3, PON2, NAPEPLD, DUSP11, ARHGAP23, OSBPL9, HLA-DMA, GON4L, BMP2K, MZF1, SPOUT1, SELENBP1, GON7, CRYGD, CEACAM16, LOC101929876, PHKA1P1, KHNYN, AIG1, ARHGAP10, GNL1,
ACOT7, TLNRD1, CWC25, PDPK2P, CEACAM5, IFI30, LOC642502, JMJD8, GALC, RARB, MRPL18, PKM, MOSPD2, EPB41L4A-AS1, CHCHD2P10, PADI1, COX10, IL7R, PRR11, DNAJB14, PHACTR2, SERPINA5, POGZ, RD3, JAML,
KLC4, ACTR3BP3, ADORA2A, HBG2, CEBPA, PTPRJ, CCDC124, RFLNA, MDFI, PLEKHA2, MYOM2, GP6, NR2F1, RAB11FIP1, MYH6, PLCZ1, RPS25P6, COMMD4, ABHD18, ASMTL-AS1, DOK1, SEMA6D, BICRAL, CUX1, DGLUCY,
NT5C3B, SERAC1, SLC39A5, MRRF, ABHD12B, AKR1B10, ELAVL3, SOX7, LAX1, RPL26, FASTKD5, SEC31A, CELA3B, RAB9BP1, RNPS1, LINC00308, SP100, PRRT3, C5orf63, SP3, EBAG9, ITGA7, SOX1, FHIP2B, SP7,
CTSK, FKBP1A, CPM, COX7B2, KLC3, LINC00632, NRXN3, POTEM, AKAIN1, BMI1, ABCA1, AK4P3, SCGN, NXF1, KCNK2, SLC25A31, MAPK4, SEMG1, COL18A1, LOC139542, LRTM1, CD99L2, GSDMB, MEX3C, DAO,
POU2F1, LSR, EIF3D, SPMIP6, ATP11B, KRT75, CHMP4A, CTAGE15, NXPE2, RIBC1, SPEM1, SLC25A27, INSM1, BAX, IKZF4, NR4A2, PID1, PSMA1, DCAF17, LRRN2, KIF18B, LHFPL3-AS1, ELF2P4, CASP9, RNFT2,
RBFOX1, MKLN1, OTUD5, CNTNAP3B, RAB44, EMB, CCDC88A, SNTB1, MON1A, AADACL2, MINDY2, FAM66E, IRX3, CEP68, HIVEP1, PHGR1, MLEC, MTFMT, EFCAB14, L3MBTL3, AGO4, PLCD4, IFT43, MRPL16, DMRTA1,
MIGA2, LOC399815, SMDT1, COX6C, CLSTN3, CREG1, SLC13A3, RPS11, ATP5PF, RBPMS, PER3, KCNQ1DN, PRPF6, ARHGAP5, EXOC3-AS1, NTN1, SLC36A3, DDX60L, H3P44, HMX1, LAPTM4A, CEP126, NDUFAF5, MTMR3, PRSS48,
CD55, PNMA3, ARHGAP19, PILRB, CDK9, B4GALT7, FSCB, RPS27P10, RIMBP3, IFITM5, SPATA4, GTF2F1, RGPD3, MID1, RUVBL2, PAN3, DUX3, LRIF1, MIER3, PSMD9, PRXL2B, B4GALT2, VMA22, RPL13AP6, IGSF1,
TENT4B, ADAM15, MPHOSPH10, GSN, CAPN15, PPM1E, SHANK3, FAM180B, CTNNBL1, LOC400682, B3GNT4, HPS1, DSC2, DHX8, FANCM, RTKN, MAP1LC3C, MAP1LC3BP1, EBNA1BP2, MAGED4B, MRPS18A, KLK6, PCED1B, ABCC1, POLD1,
DERA, HSPBAP1, RAB38, LENG8, PEG10, ABHD15, CPE, NKG7, AKAP4, ATF4, GASK1A, ALKBH6, ARHGEF5, ARHGEF18, LOC643327, CHRNA2, RBCK1, NEURL1, MATR3, H3-4, CHCHD10, MTG1, BTN2A1, GALNT13, CBLB,
ATG4D, PTPN23, MCM4, IGSF3, CUX2, FLJ32255, HNRNPKP4, GAS2, DHDDS, LINC01556, SLC12A2-DT, GHITM, ERC2, FCGR2B, RALGAPA1, ANKDD1A, HMGCR, ADAM9, RAD9B, KRT18, NDRG1, CSTF2, BCKDHB, NAIF1, PIK3R1,
SLC10A7, LOC100653049, CASTOR1, SLC25A5, DCUN1D2, CYP2C8, ARID3C, PLPPR5, DNASE2, PWWP2A, GSC2, BCKDK, CEP78, C9orf72, MRPS11, LSM14A, MPO, ITIH6, EIF4A2, LOC150776, ASXL1, ARRB1, C11ORF48, MCTP2, BEND2,
EPC1, BLM, SCNN1A, PBX1, GCAT, SNTN, PCBP4, MKRN1, SAXO5, HSPA14, PTPRA, GSTM2, CHCHD2P9, NICOL1, DST, ALX3, PPP1R17, MEIS1, LOC643542, PHF6, ABCB1, PLXNB1, NUTM2B, NR0B2, NR2F6,
GRAMD1C, LSM14B, KSR2, PSMB8, INIP, LOC643770, RNF4, MDH1B, LRRC57, C16orf46, GAB2, NOPCHAP1, SACK1D, ANKHD1, COPG1, INTS10, TMEM273, RPL7AP46, MIER1, PRR3, MAP3K14, INPP5A, SERPINA6, CFAP299, ABCD3,
MRPL54, PHYHD1, SPDEF, PPHLN1, LOC442427, SNRPD1, LOC344065, CAV1, LOC541473, HERC1, RSL1D1, DYM, NUDT5, CCDC140, REEP2, NXN, LOC646736, RPS15AP25, FLJ36840, RAB20, C15orf32, NUDT15, BRF2, NOB1, MYL10,
IL17RD, RNF139, HLA-DPB1, CACNA2D4, KCNQ5, FAM86B3P, GAGE6, BLOC1S5, CPSF1, NEK4, C11orf91, FAM133A, CSNK1G2-AS1, NLE1, RING1, NDUFA1, CROT, HES2, BCS1L, DQX1, EIF3J, PCGF1, LDLRAP1, MAMSTR, MBD3L2,
GUSBP4, LINC02905, CCNI2, BMS1, AK3, SLC25A42, GOLGA6B, RAB15, RETREG3, ITGA3, PARP12, CTNND1, PI4KAP2, RPL21P53, SEC61A2, SPAG16, GNG4, OTUD7A, KLHDC4, CORO7, MYH10, LAD1, M6PR, ANP32B, EIF2D,
SH2D7, ABHD16B, CHMP2B, FBN1, NLRP1, NHS, CPT1A, POLRMT, LINC03040, OPA3, PHTF1, APLP1, RHD, LIMCH1, ISL2, EYA4, MRPS6, CHD6, INPP5B, MIEF2, PHF11, FBXO38, RPS26P8, CDH26, NDUFAF1,
CFAP161, HOMEZ, ALG1L8P, CC2D1A, BSG, DMBX1, EGLN1, POLK, MPP2, DLX3, MRPL52, KRT80, GLG1, RBM23, IL3RA, RFESD, PRKCSH, EXOC4, LYLDT1, PHC1, PRAF2, MYEF2, SAMD1, GFER, CAP1,
KRT24, BRIP1, LRRC43, B3GALNT2, ARHGEF28, DCAF13, PRRC2C, NELFA, CASC16, ARHGAP12, PLD6, LILRA2, ACTR10, ETS2, KIFC2, MAP3K11, CPAP, SPATA31A7, KAT6A, SNX33, HMGB1, IZUMO2, SLC25A2, LOC389842, PPP4R3A,
DCP1A, LRP5, SDR42E1, RPN2, CHDH, DHRS7B, POU6F1, SOHLH1, CAMK2N2, NXPE4, ATP11A, H3-7, MCM9, POLL, MTBP, IFNAR1, ID4, GGACT, EVI5L, MYOT, RPL17P39, ALDH18A1, ARIH2, KIR3DL2, MTMR11,
MROH7, ITPRIPL2, ARHGAP1, AZIN2, LOC653155, RTL1, RBIS, FOS, SAP30BP, CDC42BPG, CXorf65, ATRIP, CHADL, MRPL1, MSTO1, YJU2B, MEI1, GSX2, NCK2, ARHGEF40, LRATD1, DCN, FCGBP, LST1, LRRC49,
RASAL2, FAM47A, RRAGC, RDH8, GSTT1, METTL3, PSME3IP1, NIPSNAP2, NELFB, NEK1, SLC11A1, MUC5B, KITLG, NLGN2, EIF4G2, PPM1B, GMPR2, GAGE13, SIK3, RAB11A, FBF1, CABLES1, CCT4, CRB2, PUM1,
R3HDM1, AREG, CDC14C, MED25, EVX1, ARL4C, KLK10, DUS1L, HTN3, MYO15A, TMEM250, HIF3A, LINC00900, LOC400867, EMX2, PSMB1, AHNAK2, FRMD6, MYO9A, MAML1, PRKD2, INTS1, DDX20, GTF2A2, POTED,
GARS1, FTCDNL1, DISC1, SKIL, PCNA, PRAMEF22, REM1, LRP12, CCDC59, FAM27D1, PLPPR3, RLIG1, CHMP6, CABCOCO1, SIPA1L1, A1CF, LOC646778, MIER2, RPS26P10, SPATA19, DNAJC16, GSTA12P, CACNA1A, CCDC70, ANKRD61,
RAD21-AS1, METTL16, MPP4, CANT1, RBMS2, ALAS2, FAR2P1, MPV17, MRPL45, FILIP1, UTP4, PRDM12, FOXD4L5, LILRB1, NCAPH, DNAJA3, PAQR3, RPL7AP66, LINC02210, SDHAF2, MYL12A, AMPD2, ODC1, CHST10, MARK4,
SIM1, RNF222, SP140, ATP6V0A1, ASTN2, NEBL, NAT10, PYGO2, POLR2F, SART1, ETV7, CDK10, GLUD1, PSMD7, SORD2P, PMFBP1, LINC00693, COA6, B3GALNT1, CALB2, SIGLEC6, HEPHL1, RNASE13, SNHG17, CT47B1,
PEX16, PIN4, PANK2, SHANK1, PROX1, RPL12P2, RPS19, CTNNB1, TEDC1, H2BC15, RUFY3, FOXR1, PCSK2, SPATA18, LOC650024, FAM107B, CALCRL, CBARP, GOLGA6C, LRRC56, SERPINA13P, CNRIP1, HINT2, ERLIN2, MAPK1IP1L,
BHLHE40, ASPH, MXD4, PSD4, DIXDC1, CETN1, RPL39L, LOC649238, MMUT, KLF14, NKX2-5, NFX1, RRP1B, HSD17B7, JADE2, RP9, NFAM1, PDXP, CFAP20DC, LINC00922, MRGBP, HLCS, BABAM2, MRPL9, NDUFAF7,
MTHFR, ALOX5, HSD17B11, PABPC3, NAA30, SLC71A1, PIGN, LONRF2, LAYN, CTBP1, ETFA, MSL3B, EIF4A2P4, RPL34P34, RNF144B, RPL37P23, DRAXIN, HDAC8, CACNA1H, PHLDA2, MROH5, FOXC1, COMTD1, GMNN, CYP3A5,
PGGT1BP1, NDUFC2, LCN9, RPL3L, EMD, LOC101930072, FBXO25, SMARCA5, REXO1, SF3A1, PHF23, ADARB2-AS1, PYY2, DDX39B, GNAL, LOC343052, BBS7, KRT5, LRIT3, PMPCA, NECAP2, AKAP8L, RAX, GARIN3, CLDN24,
PAX8, FYTTD1, RPL29P23, EXOSC3, RFWD3, NRBP2, APOO, HSPBP1, LYRM1, PCDH17, SLC1A3, RHBDD1, HOXB1, SPDYE1, ALOX15B, NFATC2, SIGIRR, SPAG11B, MR1, PHC3, SERPING1, DNAJC25-GNG10, HERC2, IFT57, CA4,
DNTT, IL5RA, CSGALNACT2, MAML3, ATG10, CBFA2T3, LOC342293, DUBR, CCDC144BP, REEP1, DIABLO, IZUMO1R, HES3, MIDN, NDUFA6, PIAS1, OXR1, HNRNPR, ADAMTS9, HSPA12B, LOC645481, MRPS7, GYPB, QRSL1, CD52,
MFSD2A, POMGNT1, DLGAP5, C19orf38, AP1G2, ECE1, MSI2, CPT1B, ADAR, RPGR, MMEL1, COQ8B, RAPGEF5, GAA, ERVW-1, DCUN1D3, AKT2, GOLGA6L22, COX4I1, CLK2, HOATZ, BIVM, PANX1, MYOM1, CDC45,
RPS4Y1, KMT5A, LRRC73, DAPK2, COMT, PRB1, SLC4A1AP, BRSK2, ALKBH3, LOC442572, OPLAH, RBM12B, COL28A1, DENND4A, GFPT1, FLYWCH2, KCTD9, RCC1, CCDC85A, PSG8, PES1, KCNK17, NME5, SCOC, CDY1,
RPF1, KRT17, PPP4R1L, LOC646066, DCBLD1, LYPLA1, AMDHD2, AP3B2, MAGEB2, DLEU2, CYSTM1, HAUS1, BICDL1, AIF1, MTA3, RP9P, CDC25A, LOC389607, HS2ST1, PHACTR3, MBD1, ARL9, KRI1, AP2B1, PPFIA4,
NSUN6, ELL, KRT6C, PSME4, MICALL1, GALNT11, HAND1, DHX40, LEMD1, CCDC34, PIAS2, ARL6IP4, KRT8P47, JPH4, ARGFX, C3orf49, MAP2, FEN1P1, PARP10, PDZD9, ABCF2, CLEC12B, BRD7, CDK5R1, C2orf42,
SMARCD1, RUNX1T1, ATP6AP1L, RPL18A, CAPZA3, C1QBP, SCGB1D4, MAP3K1, OPTN, CACNA2D2, LRIG1, FAM13A-AS1, KCTD3, PTCH1, HNRNPH3, RFLNB, PER2, HNF4G, SNRPA, BTK, RPL35P1, CCDC25, JUND, PLOD2, HMG20B,
LARP4, GARIN1A, LOC646938, EDA, DNAJB11, MBD5, PHF21B, HSPB6, ASH1L-AS1, ASB16-AS1, LOC440040, TSLIG2, ODR4, CXorf58, SGF29, SLC25A32, LLGL2, NIPSNAP3B, CYP4X1, SARS2, PINK1, H2BC26, AKIP1, RHOV, EPHA10,
RIF1, COL23A1, ACADM, PHGDH, MKI67, C1orf162, RGS11, RBM34, MAK, MAPK13, MIIP, BCL11B, SESN3, GGN, SLC52A2, LOC653071, EHMT1, FRG2B, SEL1L, LOC646014, RBM14-RBM4, MIR646HG, LINC01547, EML1, BEST2,
CYREN, NDRG2, GSR, CBX3, IGLL3P, INSM2, MARCHF9, OGN, METTL1, ERMP1, PLEKHN1, LOC644794, KRT6A, GORASP1, SAT1, ARL8B, MTRFR, LRRC31, ATF4P3, PLEKHA4, DENND1B, PDLIM7, KIAA2013, MAP2K7, SPHKAP,
ATP13A3, RAPGEF2, NIPA1, BACE2, ENO4, IDH2, DHODH, RBBP9, PHAX, IFNL1, MYH3, CEACAM21, ARL6IP5, PIGQ, SOX18, NKD2, PJA1, GCNA, PFDN2, LOC645598, POR, MTMR8, KIF26B, MLLT1, POU2AF3,
NDE1, STYXL2, MYOZ2, FAT3, AP1S3, PYY3, POLR3F, RPL10P16, SEC16B, SNAPC1, RELN, PSMA8, MRPL14, FCHSD1, SGPP2, LOC401220, SEC16A, SLC25A39, GATA5, SHISA5, KCNE5, MRPL4, CCDC9, HLA-DMB, LOC650157,
KRT28, FKBP1C, PDLIM2, CRYBG3, RAG1, MED22, CAAP1, NBPF8, ABRAXAS2, RAI14, HPS4, ABCB8, FIRRE, SFSWAP, DHRS3, DEF6, LOC729078, FHIP1B, BCHE, GLB1L, ANO7, ATP5MGL, MOV10L1, FCER2, PGR,
CTSO, CDK1, ANKRD10, MIA2, CCNC, LOC401442, CALD1, RERE, RIC8B, CT62, SMIM24, CCDC88B, IGBP1, RNF112, AVPI1, ATAD3A, RTL6, FCHO1, SPHK2, DPM2, LMAN1, SH3BGRL, DNAAF5, KRT79, MYCN,
IMP3, CASTOR3P, F8A2, RBBP7, ARPP21, SLC25A28, RPL34, HNRNPH2, RTKN2, SMR3A, C20orf96, SHCBP1L, PELP1, AKR7A2, P2RX2, SLC25A20, SMTNL2, ALOX12, RAB4B, SH3BP2, SAA1, DUSP2, HNRNPA2B1, HNRNPA1P4, GBE1,
FAM174A, ATG9B, ADGRG2, BTF3L4P2, LEMD3, E2F7, MRPL13, EIF3B, RPAP2, DPYSL2, ADCK5, NPAP1, EPN3, SPATA31B1P, GPATCH3, PGBD2, GINS1, PREPL, ADAMTS16, CBX4, PFN1P3, LOC388780, COL4A6, MROH2A, REPS2,
CNBP, FUNDC1, RHOXF2B, GLRX5, BCL2, OTOF, EIF3F, IRS1, GLO1, RHEB, GAMT, JHY, CD300A, HEPH, KATNIP, DEDD2, CLCC1, SOX8, SHC1, BID, MYB, EIF3G, GARIN1B, ASAH2B, C2CD4A,
MSANTD1, CEMIP, CDV3, DDAH1, CLGN, CSMD1, APBB3, RPL10A, RPL11, RPL35P7, HSH2D, MRPL40, OLIG2, NALCN, ATL2, SMARCC1, RIPOR2, ATP2B2, IL17RC, PELI3, NUDT6, SIDT2, AMHR2, NPL, RPP30,
KIAA0930, LOC648999, EPSTI1, AMT, SMTNL1, BAK1, ALDH5A1, JMJD4, LOC643513, CPEB3, SFXN3, MYH14, HLA-G, FGD1, SPDYE3, CTAGE3P, PRDX6, ARMCX3, PTGES3, LMO2, CCDC27, CHCT1, MMP19, SLC39A14, SIRT5,
NUGGC, MCU, PRTG, FRG2, NDUFS8, LOC102724985, RAB2B, CHI3L1, HMGA2, NHERF4, RCC2, RNF11, PAXX, PTPRM, SIX6, ALG5, PFKL, HSFX2, SACM1L, LOC285299, SPAG6, MEGF11, NKX2-4, NEUROG1, HELZ2,
ALKBH7, CYTIP, GAPVD1, ANAPC7, HMGB3P22, PALM3, PNPO, C16orf82, A4GALT, KCNG4, IL9RP2, SORBS3, E2F2, RNASET2, C1QTNF12, FLJ13224, EMC3, SLC36A4, BCAR1, MAP7D2, NUDT17, NR3C1, MRPL57, CCDC8, GRID1,
LINC00315, CSTF1, SF3B2, NPAS3, HACD3, KANK2, SIRT7, FBLL1, NES, RPS16P5, LRRC26, PGAM1, RBPJ, CCNQ, SETSIP, CDHR1, LCORL, DZIP1, LOC442446, NDUFB5, EFCAB5, ANKRD13C-DT, ESRRA, FOXRED2, APRG1,
SETD6, ARL17A, CHSY3, RBP3, OS9, ARHGAP8, LTBP3, COQ8A, RRBP1, CLSTN2, SLC2A4RG, MCM3, MYT1L, CCDC85B, SP6, LRRC15, CRYBG1, PPIP5K2, CLVS1, MLX, KCNIP2, PRR22, RPUSD4, PPIH, FBXL6,
NUTM2E, FAM219B, CHFR, DPP7, ENTPD4, SFXN1, FANCG, SLC39A4, PSMF1, FAM230B, SHD, FAM241A, SNAP91, SPECC1, PAG1, C1orf174, TMT1B, ACAA1, LYL1, PHB2, HNRNPAB, SHISA2, CENPL, ELN, FAM180A,
DCAF15, FERMT1, OCIAD2, ILF2, GARIN5B, CRAMP1, RAB10, SP8, LBR, CDC42SE1, FDXR, PCDH11X, IP6K2, PALD1, SIPA1L3, RPS15AP17, RAI1, BPNT1, ASPHD1, PPP1R12A, ASB17, MPPED1, NBEA, PABPC1L2B, ORC4,
NUF2, MED27, FAM120A, DEXI, FGD2, ADAT3, MTCH2, MYH8, HID1, DSPP, LRSAM1, RWDD4P2, ARL17B, ARIH2OS, ESX1, LOC642423, MSC, SPATA31D4, PURG, ALMS1P1, RPS25, PDCD2, PRRG3, HSD17B12, NBPF9,
MRPL47, GGCX, LCA5, ATP2B4, RPA2, MLXIP, NCKAP1, C19orf48P, ACSM3, MICU1, ADD1, GNG8, SNAI1, FBXL21P, SLC35E2A, HECTD1, ROBO1, MRPL43, LAMA4, LOC401320, MTARC2, FAM74A4, HMGN2P6, NR3C2, ABAT,
CDADC1, IRAK1, LILRA6, GSTK1, HLF, ELAC1, COQ7, GTF3C1, EMC9, PLCD1, LINC02914, RPS26, PPP1R15B, ANKMY2, FXN, COMMD1, LOC102725016, MTM1, XTBD1P1, DPY19L3, LOC149351, SELPLG, DDX60, IRGM, LMNB1,
CENPVL3, SLC9A6, CTSS, MNX1-AS1, RAN, IRF3, HMGN1P21, RPL13AP7, FNDC1, AP5B1, CCT6B, PRDX5, EIF4E2, CPLANE2, CPLANE1, PCYOX1L, DBP, CD99P1, KIAA1755, EHD2, CTTNBP2, NLRC3, PRAME, NOSTRIN, INCENP,
IL6R, ATR, MARK1, SIRPB2, CFAP418, RFC3, ATAD3C, COQ10A, MAGEE1, AOC1, NDUFAF8, RBM14, GLT6D1, BCAT2, IL10RB, GALNS, MRS2, ITGB3, ERBB4, GPR107, REG4, CIMAP1D, MROH8, ALLC, SHE,
BCKDHA, MINDY1, ERI1, IFT172, RNF216, DRAM1, CEP57, LRRFIP1, PPP3CB, CISD1, POFUT2, CLN3, PLCG2, BRWD3, MOV10, DCD, ATP13A1, EFHC2, A2M, ADTRP, GALT, FLI1, SP140L, NUDCD2, LINC01620,
RMND1, RAB28, CACNB2, MOSPD3, MXRA7, IK, RCE1, ADHFE1, PDE6H, METTL8, LFNG, SAXO2, RPL19P9, NUP43, EXD1, RIMBP2, HEMK1, SLC27A4, LYPLAL1, INVS, SMG7, CENATAC, PRKAG2, C12orf42, BORCS5,
TAFA3, MAP7, AKAP9, P3H3, NPM1P39, CLCA3P, RPS15P4, CIAO1, CDC34, POTEA, SLAIN1, NNAT, JOSD2, RBM25, LINC00526, PHAF1, SMARCA1, SLC25A38P1, POLR2J2, CHD9, RAET1L, EBLN1, CRNKL1, LINC02875, CHPF2,
PITX3, FAM182A, REXO1L6P, LHX3, PLK5, NEMF, EPPK1, SACK1G, CNOT8, SOX12, LRRC23, LMX1B, ADARB1, MYLK2, LOC646227, BEX1, FOXN4, OSR1, POLE2, PPM1F, GCNT7, SH3RF3, KLHL8, NAA50, LRRC10B,
ROBO3, LILRB3, CCDC198, GRIA4, NCOA7, CD274, CCDC146, FBLN2, RSPO2, RPL10P8, GRAMD2A, LINC01548, NDUFB9, MSGN1, DYNC2H1, DDX12P, KAZALD1, JPH2, APC, MAP3K2, RPS15, RTP5, SLC4A5, AP1S1, ANKRD53,
HAPSTR1, CCDC38, FAM187B, REPIN1, SLC27A1, AP1G1, ARAP3, MAN2C1, JUNB, BRD1, SLC39A6, NXNL2, CAMLG, FASTKD3, CECR2, RIC3, EIF2S1, OSBPL2, GNAI3, FAM231A, AMN, RABGAP1L, NEXN, GTF3C2, LINC02915,
PCNP, PUM2, CDIPT, RPL3, CCDC86, KRTCAP2, COA3, LAMP1, PCDH1, LOC645262, RNF141, ACOX1, COX6B1, MAB21L4, PAH, DCTN3, CHIC1, PDCD11, LOC648570, CABYR, OTOA, FH, NFIC, HEYL, ANAPC5,
ATXN1L, NOCT, CALCOCO1, KLHL24, ECRG4, HARBI1, FAF1, CDC42BPA, GAD1, B3GLCT, ACAD9, SATB1, LPO, DDA1, DOK3, CBR4, LIPF, ALDH1L2, LY6S-AS1, RPS27, FAM86C2P, DEFB124, PRKAR1B, CYP2A13, C8ORF60,
CDC14B, DNALI1, DTYMK, RNGTT, AP2A1, FAM86C1P, LOC642441, CNKSR3, GNAI2, SLC25A10, ELOF1, ENTPD3, FBXO32, RPS3AP5, GGA2, GOT1, ATG7, PYROXD2, AKR1C2, LPL, EFR3B, AP4B1, AAR2, PEPD, KCTD8,
DDB2, PDCD4, IL20RA, CREB3, LIPK, HYAL1, GTF2IRD1, SEC62, PSMG3, NPHP3, VXN, LY6G5B, RBBP6, LDLRAD1, PPM1L, LYPD5, CSF2RB, RTBDN, PABIR1, DMRT1, CRACR2A, JAM3, FAM110B, RASSF3, KCNH2,
MSH4, CNBD1, GAB4, ASIC3, PLPP7, GABPA, SLA, EWSR1, PAPOLA, POLDIP2, GOLIM4, ATP8A2, SCUBE1, MAST3, COQ4, HAGHL, HDAC6, DNA2, FCRLA, METTL24, JPH3, RUNX3, B2M, SPATA31C1, RALGDS,
PPM1H, ESS2, ITPRIP, NECAP1, HMGXB3, CRP, LGALS12, SLC5A7, PCP2, PRDM10, RBM15B, MIR7-3HG, MXRA5, COL4A3, CIMIP2A, ISG20, ATF5, SOX10, OTUB2, AIFM2, GTF2F2, NOX4, CAVIN3, OTP, CDCA5,
CD83, PRPSAP1, ASPHD2, RAB6C, HYCC1, CDCA7, CITED4, DNTTIP1, LMOD3, ACTG2, DTX2, SNORD36C, NKX3-1, SOX21, MPDU1, LEPROT, SAC3D1, MRPS34, SNRPD3, ELL2, OBI1, CICP18, ANTXR1, KCNRG, NACAD,
ARHGEF2, RPL21P97, MSL1, RBAK, GTF2H4, RIMS2, DDX10, FOXO3, CSNK1G3, JAKMIP3, MAGEH1, DPPA4, SENP6, PYCR1, CC2D2A, AGFG2, CELF3, PLEKHA6, RICTOR, C19orf44, SLITRK3, LOC285847, RPL37AP8, NEU3, MBOAT7,
MTF2, SAPCD2, H6PD, SAR1AP1, SC5D, LOC646903, NEURL3, MAP1LC3B, HOXB5, HNRNPA1P66, SPATA31A1, MAD1L1, RASA4CP, PRAMEF4, FOXRED1, FSBP, METTL2B, PPM1A, SIMC1, CREBRF, SLC25A45, GZF1, FOXK1, RELL1, KLHDC7B,
MRPS33, SCAF1, PAQR7, CERK, KLF8, EFCAB12, ATXN7L2, LOC642730, MEIG1, SCAF8, HOXA1, SLC22A12, EPYC, KCTD15, CFAP410, MAGEB18, MYCBPAP, HOXC11, CFAP95, CYP7B1, NFIB, MESP2, ARF1P1, SATB2, SECTM1,
NUDT16L2P, ANO1, DIPK2B, MAP4K5, AMIGO2, PTPRO, HARS2, RRP36, NR1D1, LRRC77P, POLDIP3, DPPA3, CKAP5, MYNN, BRAF, CLNK, SNCB, ACTRT3, GALNTL5, SLC15A4, HSPG2, EXD2, RRP9, BBC3, LRRC37A,
MILR1, MANBA, DUSP1, PHYKPL, IFFO1, GPATCH8, FRMD8, PRRT2, PIGG, CSAG2, RDH13, BLTP1, PJVK, LSM6, DIPK1C, AMZ1, GFOD1, FOXD2, KREMEN1, MS4A4E, MRPS21, STMP1, CDC16, HDAC9, IGSF8,
FKTN, IMMP1L, ANKRD18A, HEPACAM2, CCDC57, H2BC9, IFT22, HUWE1, CDH19, APMAP, APH1A, ZFTA, CPEB4, EDARADD, ABHD13, LCMT1, HTRA2, DSCC1, EXOSC5, MAP3K13, NUP35, KDF1, HPSE, EMC1, ATG2A,
PXK, NAV1, KHDC3L, ALAS1, PLAG1, LAG3, NLN, HMGN1P38, RNF145, NCOA4, LY6K, PARL, EBPL, SHC2, NUTM2D, RNF32, RNF151, ALG6, HLA-C, PTPRZ1, ABHD1, RABEP2, KIRREL3, ITCH, RPL13A,
RIN2, ARMH3, SLC25A40, MS4A13, POLR1A, PDE6D, SNX15, CTSF, FAM186A, GCM1, LILRB5, MYPOP, FCHSD2, RAB34, DTWD2, GCSH, HAS1, CLK1, CCDC167, BACH1, RPL27AP6, C2orf80, NUDT16, LOC645645, KIF13A,
EEF1B2P5, DENND10P1, RNF19B, CEP192, AGBL2, SH3BGR, RPL7A, PIK3CB, IRGQ, BATF, JPH1, DDX27, GK2, LRGUK, SLC8B1, CD200R1, CACNA1F, CCNK, QDPR, HOXA9, NHLH2, RNF126, PKMYT1, JADE1, CSNK1G1,
ADISSP, ARHGAP36, NBEAL2, BABAM1, POGLUT1, PATL1, GRHL1, GOLGA2P7, LRP8, LEO1, PA2G4, MTTP, HSD3B1, ING5, LOC646853, PYGO1, PGAM4, LRRC59, RBMY1GP, HOXA13, MTRES1, LINC01002, PSEN2, MPHOSPH9, RNASEH2B,
CDKN2AIP, MBTD1, SHPK, FZD5, CRYBB3, IL6ST, NIF3L1, MGAT1, SERF1B, LSAMP, RBM41, SETP20, LOC100506127, CDK5RAP1, ADAM17, CCDC112, RAD51AP1, SDAD1, NIP7, KIF26A, CCNT1, CCDC32, METTL22, AAK1, C3orf22,
CNPY4, CCNH, HSF4, EVA1A, KANK1, KLF9, PROSER2, ATP13A5, MISP, LAT, ORC2, RAP1GAP2, NAMPTP1, SLC1A6, PAF1, RSPH4A, METTL17, CLDN23, COP1, RNF115, ANKH, EML3, CDH11, PHF19, ICE2P1,
H1-5, CTAGE6, SMCO3, LMNA, CELF2, ADGRE4P, LOC401068, CDH22, ABCB4, FAM9A, MS4A14, FBXO7, GNPTAB, GINS2, SNAPC5, PPP1R2, NBPF10, ECHDC2, PKP3, PIGP, GIMAP2, DPAGT1, SHARPIN, HNRNPUL2, GBP6,
MMP17, DDX59, CPA6, SIRT1, NOTCH2, LRWD1, INSC, RGS8, IQUB, PKN1, GFRA3, CRELD1, HNRNPA1P12, CCDC82, MMADHC, LINC01120, MBD3L1, ESYT1, CHERP, HNMT, GPALPP1, SNRNP200, RAD54L2, ASAP3, ENTPD6,
IKZF1, ODF2, SEC11B, LOC646197, PCDHGA1, PSAT1, CIBAR1, PLEC, DAZ4, MYH7B, CHIAP2, MRPL33, PRELID3A, MAP4, OPRL1, GRIFIN, SIN3B, MOGS, PPM1J, MALSU1, MAN2A2, ID1, PLA2G4B, PLEKHG4, EPG5,
CCP110, ASCC2, FAM110D, CIITA, ETS1, IQCC, RELA, PTPN20CP, ETNK2, OR2M1P, SNX29, RHBDD2, PARD6G, RNF111, PEF1, CENPP, RPN1, PRR14L, GRTP1, BMPR2, NUDCD1, PLEKHG2, EXT2, POP1, DIS3L2,
AGPAT1, GATD1, RNF146, LRRTM4, FAM9C, HMBOX1, ATP1A1, HMG20A, MRPL23, DTX2P1-UPK3BP1-PMS2P11, POU5F1B, SELENOV, DNAAF11, IRX5, DYRK1A, NBN, OAS1, BSDC1, IFNGR2, LOC392145, CAT, MTREX, POLE4, ARHGEF37, JAM2,
LRRC14, APCS, GALNT8, PLK4, DUXA, ANP32A, BTBD1, POLR2A, GYG2, RPS26P2, NBAS, GGTA1P, PKNOX2, AGR2, SPCS3, NANOS1, GRAMD4, SEM1, PSMD11, GALNT7, CD276, PNISR, C11orf87, ACSM1, CAPN13,
CHPT1, KANSL2, LOC126860, ENTR1, MCM7, COPS9, CEND1, CYBRD1, LRRC75B, SERPINA11, POLR2G, PIN1, BLID, SLC12A2, FRAS1, PPDPFL, MFAP3, FIGNL1, PTH2, LCN1P1, PRAMEF12, BARHL1, SCARA5, GGA3, COL3A1,
CDYL2, E2F1, CMTR1, KIF5C, RTN4R, CSN1S1, MED7, DYNC2LI1, CD160, ENPP6, GRSF1, KDM4A, CCDC160, AHR, OTUD4, FLG, SMPD5, NOTUM, ECSIT, ASB9, KASH5, DGKZ, NDUFAF3, INCA1, FOXB1,
RUSC1, NFKBIZ, MLLT11, PGD, CD200R1L, PUDP, SBK2, LCA5L, LOC286094, FAM78B, LRRC61, COG4, MUSTN1, FGD4, CCDC136, KCNQ2, CDC73, KIAA1549L, CBFA2T2, NUDT19, EPS8L2, NFKBIL1, ANXA9, FMN2, GOLGA6L4,
LSM11, RAB19, EFHD1, MECP2, SOWAHA, PLEKHM3, LOC644172, LAMA2, HOXA11, FEZF1, PGA4, PODXL2, SMAD9, MACROH2A2, EDEM3, GOLM2, RAD21L1, GPATCH2, SLAIN2, SALL2, MID2, BAZ2B, LMTK1, KLHL34, JRKL,
FAM219A, SCP2D1-AS1, LIN52, CIP2A, SCYL3, LIMK2, DECR1, NUP205, FXYD2, SPRING1, GLUD2, MTG2, SMA4, PLEKHM2, EIF3L, IL23R, IRF7, GGT5, DPPA2, CCNA1, KIAA0319, MARCHF3, FAM193A, RPL9P25, NPC1L1,
RBM10, KRT25, CCZ1, ANKRD20A8P, OBSL1, LOC645967, AMER2, ARID5A, PIEZO2, FOXF1, AGO2, CCDC137, CLCNKB, EVC2, BAG6, SGCZ, NOP56P1, DCLRE1A, MAFA, NCOR2, CYP2S1, EEF2KMT, DSCR9, ENTPD5, MYO19,
FBXL14, SETD2, DHFR2, GPBP1, NDUFA2, SLAMF6, CDRT4, C1orf159, RPL7L1, RAB3IL1, EFCAB6, ARHGAP27P1, RERGL, MROH6, CPEB2, MAFK, ACAA2, NKAIN1, RPS19BP1, IGF2R, FOXO1, ANXA2R, ABHD3, PTH, DRC7,
DNMT1, GRIA3, PNPLA8, TAFA2, CREG2, CNTN1, ABCD4, AKR1B10P2, LOC643355, ERRFI1, COX6A2, CTF1, PIGS, MVB12A, SLC30A7, PRNP, DENND5A, SH3BGRL2
